Organism: Homo sapiens
Source: Probes & Drugs

Targets (16):
- GABRP (gamma-aminobutyric acid type A receptor subunit pi): biochemical pActivity 5.6
- GABRA3 (gamma-aminobutyric acid type A receptor subunit alpha3): biochemical pActivity 5.6
- GABRB1 (gamma-aminobutyric acid type A receptor subunit beta1): biochemical pActivity 5.6
- GABRG1 (gamma-aminobutyric acid type A receptor subunit gamma1): biochemical pActivity 5.6
- GABRG2 (gamma-aminobutyric acid type A receptor subunit gamma2): biochemical pActivity 5.6
- GABRA5 (gamma-aminobutyric acid type A receptor subunit alpha5): biochemical pActivity 5.6
- GABRB2 (gamma-aminobutyric acid type A receptor subunit beta2): biochemical pActivity 5.6
- GABRQ (gamma-aminobutyric acid type A receptor subunit theta): biochemical pActivity 5.6
- GABRA1 (gamma-aminobutyric acid type A receptor subunit alpha1): biochemical pActivity 5.6
- GABRD (gamma-aminobutyric acid type A receptor subunit delta): biochemical pActivity 5.6
- GABRA4 (gamma-aminobutyric acid type A receptor subunit alpha4): biochemical pActivity 5.6
- GABRA6 (gamma-aminobutyric acid type A receptor subunit alpha6): biochemical pActivity 5.6
- GABRA2 (gamma-aminobutyric acid type A receptor subunit alpha2): biochemical pActivity 5.6
- GABRG3 (gamma-aminobutyric acid type A receptor subunit gamma3): biochemical pActivity 5.6
- GABRB3 (gamma-aminobutyric acid type A receptor subunit beta3): biochemical pActivity 5.6
- GABRE (gamma-aminobutyric acid type A receptor subunit epsilon): biochemical pActivity 5.6

Compound: GSK791
